# follicle-stimulating hormone secretion

Organism: Mus musculus
Source: Gene Ontology annotations
Aspect: biological process
Evidence codes: IEA electronic annotation; IMP mutant phenotype; ISO sequence orthology; ISS sequence or structural similarity

The regulated release of follicle-stimulating hormone, a gonadotropic glycoprotein hormone secreted by the anterior pituitary.

Genes annotated directly (2):
- Tbx3 (T-box 3): involved in, ISS; IEA; ISO
- Cga (glycoprotein hormones, alpha subunit): acts upstream of or within, IMP (occurs in pituitary gland) PMID:12114718

Identifier: GO:0046884
Synonyms: follicle stimulating hormone secretion; follitropin secretion; FSH secretion
Parent terms: is a gonadotropin secretion
